Organism: Saccharomyces cerevisiae S288C
Source: Alliance of Genome Resources disease annotations
Evidence codes: IEA electronic annotation

Associated genes (2):
- GLG1 (glycogenin glucosyltransferase GLG1): implicated via orthology, IEA based on GYG1 (Hsa), Gyg1 (Mmu)
- GLG2 (glycogenin glucosyltransferase GLG2): implicated via orthology, IEA based on Gyg1 (Mmu)

Disease: glycogen storage disease XV
A glycogen storage disease characterized by muscle weakness and cardiac abnormalities caused and has material basis in mutation in the GYG1 gene that encodes glycogenin-1.
Identifier: DOID:0050579
Synonyms: glycogenin deficiency; glycogen storage disease 15; glycogen storage disease type XV; glycogen storage disease with severe cardiomyopathy due to glycogenin deficiency; GSD15; GSD XV
Parent terms: is a autosomal recessive disease; is a glycogen storage disease
